Organism: Nakaseomyces glabratus CBS 138
Source: Gene Ontology annotations
Aspect: molecular function
Evidence codes: IEA electronic annotation

Genes annotated directly: enables, IEA (4):
CAGL0B02717g, CAGL0L00649g, CAGL0F07315g, CAGL0K05027g

GO term: AMP binding
Binding to AMP, adenosine monophosphate.
Identifier: GO:0016208
Parent terms: is a adenyl ribonucleotide binding; is a anion binding; is a cation binding
